Compound: compound 25 [PMID: 28038940]
Species: Homo sapiens
Database: Probes & Drugs

Targets (5):
- NR2C2 (nuclear receptor subfamily 2 group C member 2): covalent; biochemical pActivity 8.62
- MAP3K7 (mitogen-activated protein kinase kinase kinase 7): inhibitor; covalent; biochemical pActivity 8.62
- MAP2K1 (mitogen-activated protein kinase kinase 1): covalent; biochemical pActivity 8.07
- FLT3 (fms related receptor tyrosine kinase 3): biochemical pActivity 9.27
- MAPK1 (mitogen-activated protein kinase 1): biochemical pActivity 7.04
